molt defect WBPhenotype:0000638
Caenorhabditis elegans, WormEnrichr library RNAi Phenotypes WormBase 2018

Set type: genes associated with a phenotype

Genes (256):
sru-12, top-1, F38A1.8, ptr-20, sec-20, nas-37, let-858, prp-31, copz-1, F13E6.2, mog-7, lag-1, uaf-2, sftb-2, bli-4, sor-1, snap-1, adr-1, vha-11, vab-19, rps-19, ins-17, slc-9B.1, lir-1, smn-1,
pros-1, pnk-4, inpp-1, wrt-4, pat-12, ceh-6, mup-4, vps-37, imp-2, noah-2, T19B10.2, cbp-1, mua-6, imb-3, alg-1, bed-3, ifa-3, E03H4.8, pas-6, ptr-13, tag-297, grd-4, spcs-3, ptr-2, vha-8,
sec-11, smg-6, F32D8.13, ifc-2, rpl-31, sca-1, dyn-1, subs-4, pfs-2, mlt-8, sly-1, cel-1, snr-5, gsp-2, atad-3, rpn-7, hasp-2, nhr-23, rpl-18, xrn-2, mog-4, mfap-1, nas-36, srxa-1, Y49E10.4,
vha-2, kin-2, vps-4, rps-27A, ptr-21, mlt-7, vha-19, ZK686.3, pas-1, ptr-10, dmd-5, ptr-3, wrt-2, mam-1, vha-4, rab-5, calu-1, rps-21, rps-3, grd-2, tfg-1, vps-24, grd-9, rnh-1.0, syf-3,
R06A10.1, pod-2, let-19, mog-5, eas-1, nbs-1, rpl-15, rps-6, eftu-2, F42A8.1, vps-11, ptr-18, rab-7, arf-5, grd-1, R06A10.5, ptr-6, plrg-1, cacn-1, rps-23, ptr-23, rps-16, paxt-1, rps-11, lron-9,
unc-52, pbs-5, clc-1, spt-16, grd-8, wrt-5, sec-61.G, bli-5, prp-9, ptc-1, lev-11, nhr-25, rbm-22, grd-3, dpy-23, wrt-1, bus-8A, pan-1, isy-1, adt-2, rps-28, ptr-8, qua-1, lrp-1, stc-1,
bli-3, K09E4.1, C37C3.2, nssp-7, ptr-14, T19A5.3, vps-32.1, pccb-1, ptr-22, vha-3, rpsa-1, dab-1, ptr-16, crim-1, T01C3.11, spcs-2, srxa-6, prp-8, ptc-3, glp-4, acn-1, icd-2, dnj-25, F49C12.12, rps-3A,
rps-15A, rme-8, elpc-2, anc-1, ptr-1, vha-9, sluh-7, bli-1, dpy-22, ifb-1, vha-15, rpl-27, duox-2, egal-1, pyr-1, elo-5, let-711, srd-16, cdc-5L, snu-66, sru-13, grd-7, ndub-8, T25B9.9, cchl-1,
cpz-1, sar-1, eif-4A3, wrt-6, rpl-23, let-92, rpl-14, egl-18, ptr-4, mage-1, ptr-12, E02D9.1, F53G12.4, sec-23, skp-1, rbd-1, C23G10.10, rps-14, snr-6, cars-1, T07D10.1, mdt-28, mgrn-1, grd-10, grd-5,
glf-1, cdk-2, ptr-5, smgl-1, srt-52, F33D11.10, rpl-36A, hog-1, noah-1, rab-1, lin-41, rpl-32, pas-7, rps-10, B0348.1, vha-5, K06A4.6, hgrs-1, fbn-1, bus-8, hmgs-1, mlt-11, mlt-9, copd-1, dre-1,
fln-2, let-805, cuti-1, prp-6, ran-4, cdt-2
